# Abnormal Freezing Behavior MP:0020420

Organism: Mus musculus
Source: Enrichr library MGI Mammalian Phenotype Level 4 2024
Set type: genes associated with a phenotype
Resource: http://www.informatics.jax.org/

Genes (28):
Ubqln4, Cacna2d1, Zc2hc1a, Arid1b, Spn, Timm13, Nab2, Bphl, Fzd1, Ap4e1, Hs3st3b1, Il2ra, Ctsa, Hormad2, Rnf10, Rab39b, Fut4, Sugp1, Pcsk1, Casq1, Nsg2, Nxn, Cdk8, Trappc2l, Crocc2,
Arb2a, Gria1, Prkab1
